Organism: Mus musculus (genes given as human orthologs)
Source: Harmonizome dataset MPO Gene-Phenotype Associations
Set type: phenotype
Association: gene-phenotype associations from phenotyping studies of knockout mice
Measurement: association by various assays depending on phenotype

Genes (75):
HAX1, NBN, SH3BP2, IGLL1, JAK3, CXCL12, PNP, TCF3, SOCS1, PTPN2, RNF8, ARID3A, TCF12, EWSR1, IKZF3, SIGLEC10, PFDN1, SERPINI2, HTRA2, DCK, CYCS, POU2AF1, SSBP2, ATP11C, CCND3,
BCL2, FZD9, NFKBIA, FES, KAT6A, MYB, AFF1, VPREB1, FSHR, CD72, RELB, BTK, CD79B, IGKC, ESR2, RAD50, CREBBP, DKC1, INPP5D, SGPL1, IL2RG, SOX4, BLNK, PIK3AP1, SPI1,
CDH17, TWSG1, ABL1, KMT2E, ATM, CD79A, TET2, PRKDC, MTSS1, IGHM, FNIP1, FLT3LG, RAG2, FLT3, PLCG2, DCLRE1C, BMF, IKZF1, IL2, ASXL1, SYK, PIK3R1, CD69, XRCC6, MSI2

Gene set: abnormal pre-b cell morphology
any structural anomaly of the cells in the B lymphocyte lineage that have undergone VDJ rearrangement of the immunoglobulin heavy chain and are in the process of V-J rearrangement of the light chain: these cells express mu heavy chain on the cell surface (Mammalian Phenotype Ontology, MP_0002403)
Link: http://www.informatics.jax.org/searches/Phat.cgi?id=MP:0002403
